Abnormality of the urethra
Homo sapiens, Human Phenotype Ontology gene annotations

An abnormality of the urethra, i.e., of the tube which connects the urinary bladder to the outside of the body.

Identifier: HP:0000795
Synonyms: Urethra issue
Parent terms: is a Abnormality of the lower urinary tract
Child terms with annotated genes: Urethral atresia (23); Urethral obstruction (72); Distal urethral duplication (1); Urethral diverticulum (6); Urethral fistula (9); Congenital megalourethra (1); Neoplasm of the urethra (1); Displacement of the urethral meatus (420); Urogenital sinus anomaly (20); Urethrocele (1); Urethritis (1)
Further genes annotated only to more specific terms: 484

Genes with this phenotype in their diseases (6):
- HLA-B (major histocompatibility complex, class I, B): Stevens-Johnson syndrome (ORPHA:36426, occasional)
- HOXA13 (homeobox A13): Hand-foot-genital syndrome (ORPHA:2438, frequent)
- HOXD13 (homeobox D13): VACTERL/VATER association (ORPHA:887, occasional)
- IKZF1 (IKAROS family zinc finger 1): Stevens-Johnson syndrome (ORPHA:36426, occasional)
- ITGB4 (integrin subunit beta 4): Epidermolysis bullosa simplex with pyloric atresia (ORPHA:158684, occasional)
- PLEC (plectin): Epidermolysis bullosa simplex with pyloric atresia (ORPHA:158684, occasional)
